# ER stress response variant WBPhenotype:0001485

Organism: Caenorhabditis elegans
Source: WormEnrichr library Phenotypes WormBase 2018
Set type: genes associated with a phenotype

Genes (18):
21ur-466, 21ur-491, 21ur-7395, 21ur-8062, 21ur-8262, cnx-1, crt-1, hut-1, jamp-1, paqr-1, paqr-2, paqr-3, sgk-1, smg-1, smg-4, smg-6, smut-1, xbp-1
